T cell receptor complex
Bos taurus, Gene Ontology annotations

A protein complex that contains a disulfide-linked heterodimer of T cell receptor (TCR) chains, which are members of the immunoglobulin superfamily, and mediates antigen recognition, ultimately resulting in T cell activation. The TCR heterodimer is associated with the CD3 complex, which consists of the nonpolymorphic polypeptides gamma, delta, epsilon, zeta, and, in some cases, eta (an RNA splice variant of zeta) or Fc epsilon chains.

Identifier: GO:0042101
Synonyms: T lymphocyte receptor complex; T-cell receptor complex; T-lymphocyte receptor complex; TCR complex
Parent terms: is a plasma membrane signaling receptor complex
Child terms with annotated genes: alpha-beta T cell receptor complex (4)
Aspect: cellular component
Evidence codes: IBA biological aspect of ancestor; IEA electronic annotation; ISS sequence or structural similarity

Genes annotated directly (6):
- SKAP1 (src kinase associated phosphoprotein 1): part of, IEA
- ALCAM (activated leukocyte cell adhesion molecule): colocalizes with, IEA; ISS
- CD247 (CD247 molecule): part of, IEA
- SYK (spleen associated tyrosine kinase): part of, IEA
- TRAT1 (T cell receptor associated transmembrane adaptor 1): part of, IBA
- CD6 (CD6 molecule): colocalizes with, IEA

Further genes annotated to more specific terms (3):
- CD3D (CD3 delta subunit of T-cell receptor complex)
- CD3E (CD3 epsilon subunit of T-cell receptor complex)
- CD3G (CD3 gamma subunit of T-cell receptor complex)
